Organism: Danio rerio
Source: Alliance of Genome Resources disease annotations
Evidence codes: IEA electronic annotation

Associated genes (1):
- slc5a7a (solute carrier family 5 member 7a): implicated via orthology, IEA based on SLC5A7 (Hsa)

Disease: congenital myasthenic syndrome 20
A congenital myasthenic syndrome characterized by autosomal recessive inheritance of severe hypotonia associated with episodic apnea that has material basis in homozygous or compound heterozygous mutation in the SLC5A7 gene on chromosome 2q12.
Identifier: DOID:0110661
Synonyms: CMS20; congenital myasthenic syndrome 20 presynaptic
Parent terms: is a autosomal recessive disease; is a congenital myasthenic syndrome
